GO term: Cdc73/Paf1 complex
Species: Gallus gallus
Database: Gene Ontology annotations
Description: A multiprotein complex that associates with RNA polymerase II and general RNA polymerase II transcription factor complexes and may be involved in both transcriptional initiation and elongation. In Saccharomyces the complex contains Paf1p, Cdc73p, Ctr9p, Rtf1p, and Leo1p.
Identifier: GO:0016593
Synonyms: Paf1 complex; Paf1p complex
Parent terms: is a transcription elongation factor complex; part of RNA polymerase II, holoenzyme
Aspect: cellular component
Evidence codes: IBA biological aspect of ancestor; IEA electronic annotation; ISS sequence or structural similarity

Genes annotated directly (6):
- WDR61 (WD repeat domain 61): part of, IBA; IEA; ISS
- PAF1 (PAF1 homolog, Paf1/RNA polymerase II complex component): part of, IEA; IBA
- CTR9 (CTR9 homolog, Paf1/RNA polymerase II complex component): colocalizes with, IEA | part of, IBA; IEA
- RTF1 (RTF1 homolog, Paf1/RNA polymerase II complex component): part of, IBA; IEA
- CDC73 (cell division cycle 73): part of, IEA; IBA; ISS
- LEO1 (LEO1 homolog, Paf1/RNA polymerase II complex component): part of, IEA; IBA
